# EPB41L1

Organism: Homo sapiens
Source: miEAA, NPInter mature

microRNAs (11):
hsa-miR-144-3p hsa-miR-16-1-3p hsa-miR-1226-3p hsa-miR-4252 hsa-miR-99b-3p hsa-miR-612 hsa-miR-99a-3p hsa-miR-105-3p hsa-miR-718 hsa-miR-4275 hsa-miR-21-3p
